Organism: Saccharomyces cerevisiae S288C
Source: Alliance of Genome Resources disease annotations
Evidence codes: IEA electronic annotation

Associated genes (2):
- CDC4 (SCF ubiquitin ligase complex subunit CDC4): implicated via orthology, IEA based on FBXW7 (Hsa), ago (Dme)
- RRT13 (Rrt13p): implicated via orthology, IEA based on ago (Dme)

Disease: developmental delay, hypotonia, and impaired language
An autosomal dominant intellectual developmental disorder characterized by variably impaired intellectual development usually with hypotonia, mild motor delay, and language difficulties that has material basis in heterozygous mutation in the FBXW7 gene on chromosome 4q31.
Identifier: DOID:0070420
Synonyms: DEDHIL; FBXW7-RELATED CONDITION
Parent terms: is a autosomal dominant intellectual developmental disorder; is a Language Development Disorders; is a Muscle Hypotonia; is a Developmental Disabilities
